Organism: Homo sapiens
Source: Harmonizome dataset GO Biological Process Annotations 2015
Set type: biological process

Genes (62):
- ACD (ACD shelterin complex subunit and telomerase recruitment factor)
- APEX1 (apurinic/apyrimidinic endodeoxyribonuclease 1)
- ATM (ATM serine/threonine kinase)
- BLM (BLM RecQ like helicase)
- CNOT12 (CCR4-NOT transcription complex subunit 12)
- CTC1 (CST telomere replication complex component 1)
- DCLRE1B (DNA cross-link repair 1B)
- DCLRE1C (DNA cross-link repair 1C)
- DKC1 (dyskerin pseudouridine synthase 1)
- DNA2 (DNA replication helicase/nuclease 2)
- ERCC4 (ERCC excision repair 4, endonuclease catalytic subunit)
- FEN1 (flap structure-specific endonuclease 1)
- H3-4 (H3.4 histone, cluster member)
- LIG1 (DNA ligase 1)
- MRE11 (MRE11 double strand break repair nuclease)
- NBN (nibrin)
- NSMCE2 (NSE2 SUMO ligase component of SMC5/6 complex)
- PARP1 (poly(ADP-ribose) polymerase 1)
- PARP3 (poly(ADP-ribose) polymerase family member 3)
- PCNA (proliferating cell nuclear antigen)
- PIF1 (PIF1 5'-to-3' DNA helicase)
- PINX1 (PIN2 (TERF1) interacting telomerase inhibitor 1)
- POLA1 (DNA polymerase alpha 1, catalytic subunit)
- POLA2 (DNA polymerase alpha 2, accessory subunit)
- POLD1 (DNA polymerase delta 1, catalytic subunit)
- POLD2 (DNA polymerase delta 2, accessory subunit)
- POLD3 (DNA polymerase delta 3, accessory subunit)
- POLD4 (DNA polymerase delta 4, accessory subunit)
- POLE (DNA polymerase epsilon, catalytic subunit)
- POLE2 (DNA polymerase epsilon 2, accessory subunit)
- POT1 (protection of telomeres 1)
- PRIM1 (DNA primase subunit 1)
- PRIM2 (DNA primase subunit 2)
- PRKDC (protein kinase, DNA-activated, catalytic subunit)
- PTGES3 (prostaglandin E synthase 3)
- RAD50 (RAD50 double strand break repair protein)
- RAD51D (RAD51 paralog D)
- RFC1 (replication factor C subunit 1)
- RFC2 (replication factor C subunit 2)
- RFC3 (replication factor C subunit 3)
- RFC4 (replication factor C subunit 4)
- RFC5 (replication factor C subunit 5)
- RPA1 (replication protein A1)
- RPA2 (replication protein A2)
- RPA3 (replication protein A3)
- RTEL1 (regulator of telomere elongation helicase 1)
- SMC5 (structural maintenance of chromosomes 5)
- SMC6 (structural maintenance of chromosomes 6)
- SMG6 (SMG6 nonsense mediated mRNA decay factor)
- SP100 (SP100 nuclear body protein)
- STN1 (STN1 subunit of CST complex)
- TEP1 (telomerase associated protein 1)
- TERF1 (telomeric repeat binding factor 1)
- TERF2 (telomeric repeat binding factor 2)
- TERF2IP (TERF2 interacting protein)
- TERT (telomerase reverse transcriptase)
- TINF2 (TERF1 interacting nuclear factor 2)
- WRAP53 (WD repeat containing antisense to TP53)
- WRN (WRN RecQ like helicase)
- XRCC5 (X-ray repair cross complementing 5)
- XRCC6 (X-ray repair cross complementing 6)
- ZSCAN4 (zinc finger and SCAN domain containing 4)

Set: telomere organization
A process that is carried out at the cellular level which results in the assembly, arrangement of constituent parts, or disassembly of telomeres, terminal regions of a linear chromosome that include the telomeric DNA repeats and associated proteins. (Gene Ontology, GO_0032200)
Link: http://amigo.geneontology.org/amigo/term/GO:0032200
